Organism: Rattus norvegicus (genes given as human orthologs)
Source: Harmonizome dataset MoTrPAC Rat Endurance Exercise Training
Set type: tissue sample
Association: gene-tissue sample association by differential expression of gene across tissue samples
Measurement: gene expression by RNA-seq

High expression (85):
- REEP2 (receptor accessory protein 2)
- ACAN (aggrecan)
- CCDC170 (coiled-coil domain containing 170)
- PGAP6 (post-GPI attachment to proteins 6)
- KCNT1 (potassium sodium-activated channel subfamily T member 1)
- RNF112 (ring finger protein 112)
- ATP23 (ATP23 metallopeptidase and ATP synthase assembly factor homolog)
- COXFA4L2 (cytochrome c oxidase hypoxia associated subunit FA4L2)
- CISH (cytokine inducible SH2 containing protein)
- PIM2 (Pim-2 proto-oncogene, serine/threonine kinase)
- GLA (galactosidase alpha)
- TSTD3P (thiosulfate sulfurtransferase like domain containing 3, pseudogene)
- RAB34 (RAB34, member RAS oncogene family)
- SRRM4 (serine/arginine repetitive matrix 4)
- LLGL1 (LLGL scribble cell polarity complex component 1)
- SRRM3 (serine/arginine repetitive matrix 3)
- RASL10B (RAS like family 10 member B)
- DUSP11 (dual specificity phosphatase 11)
- CCL27 (C-C motif chemokine ligand 27)
- DZANK1 (double zinc ribbon and ankyrin repeat domains 1)
- KCTD1 (potassium channel tetramerization domain containing 1)
- RANBP3L (RAN binding protein 3 like)
- GREB1L (GREB1 like retinoic acid receptor coactivator)
- TMEM81 (transmembrane protein 81)
- ALMS1 (ALMS1 centrosome and basal body associated protein)
- CACNA2D2 (calcium voltage-gated channel auxiliary subunit alpha2delta 2)
- BBS9 (Bardet-Biedl syndrome 9)
- YES1 (YES proto-oncogene 1, Src family tyrosine kinase)
- GRIN2D (glutamate ionotropic receptor NMDA type subunit 2D)
- TWF1 (twinfilin actin binding protein 1)
- ANKRD27 (ankyrin repeat domain 27)
- FAM110B (family with sequence similarity 110 member B)
- VIPR2 (vasoactive intestinal peptide receptor 2)
- RNF41 (ring finger protein 41)
- TGFBRAP1 (transforming growth factor beta receptor associated protein 1)
- DCP1B (decapping mRNA 1B)
- CDK5 (cyclin dependent kinase 5)
- GRAMD4 (GRAM domain containing 4)
- LBH (LBH regulator of Wnt signaling pathway)
- SOCS2 (suppressor of cytokine signaling 2)
- TMEM106C (transmembrane protein 106C)
- RNASEH2A (ribonuclease H2 subunit A)
- GALC (galactosylceramidase)
- TBKBP1 (TBK1 binding protein 1)
- SPRED3 (sprouty related EVH1 domain containing 3)
- SMAD6 (SMAD family member 6)
- SKA2 (spindle and kinetochore associated complex subunit 2)
- GPR162 (G protein-coupled receptor 162)
- HOXB7 (homeobox B7)
- FAT4 (FAT atypical cadherin 4)
- TESC (tescalcin)
- CDIN1 (CDAN1 interacting nuclease 1)
- ERGIC3 (ERGIC and golgi 3)
- BCOR (BCL6 corepressor)
- DUS4L (dihydrouridine synthase 4 like)
- FCGBP (Fc gamma binding protein)
- SLC35D2 (solute carrier family 35 member D2)
- BEX3 (brain expressed X-linked 3)
- SHKBP1 (SH3KBP1 binding protein 1)
- PWWP2B (PWWP domain containing 2B)
- GFER (growth factor, augmenter of liver regeneration)
- KLF16 (KLF transcription factor 16)
- COL11A2 (collagen type XI alpha 2 chain)
- REV3L (REV3 like, DNA directed polymerase zeta catalytic subunit)
- FBXL20 (F-box and leucine rich repeat protein 20)
- PIP5K1C (phosphatidylinositol-4-phosphate 5-kinase type 1 gamma)
- STX7 (syntaxin 7)
- AJM1 (apical junction component 1 homolog)
- TM7SF2 (transmembrane 7 superfamily member 2)
- SHARPIN (SHANK associated RH domain interactor)
- TMEM9 (transmembrane protein 9)
- NHEJ1 (non-homologous end joining factor 1)
- ADNP2 (ADNP homeobox 2)
- SUPV3L1 (Suv3 like RNA helicase)
- ATP6V1G2 (ATPase H+ transporting V1 subunit G2)
- COPB1 (coat protein complex I subunit beta 1)
- SLC19A2 (solute carrier family 19 member 2)
- CPZ (carboxypeptidase Z)
- MAP7D2 (MAP7 domain containing 2)
- TSPAN9 (tetraspanin 9)
- TSPAN6 (tetraspanin 6)
- TMEM131L (transmembrane 131 like)
- RCE1 (Ras converting CAAX endopeptidase 1)
- NFE2 (nuclear factor, erythroid 2)
- LRCH2 (leucine rich repeats and calponin homology domain containing 2)

Low expression (120):
IGSF11, FCGR2A, RMND5B, ZBED3, VAMP8, EPB41L4B, NOX1, ERG28, PLP1, OTUD1, TRA2B, CHD7, ARHGAP33, TRIM44, SOSTDC1, CSRNP1, DHX38, MTSS2, SRSF4, PTPN1, SAXO6, MBL2, ITGB8, MBOAT2, VAV2,
GPR37L1, CADM2, RGS17, CDCA7, RAD9A, NETO2, SKP2, NEK8, SORCS1, G3BP2, CBX2, RGS16, KCNA2, RCAN1, FBXL2, SLC9A3, MSANTD2, COL6A5, DDX20, PHACTR3, BCL11A, VPS51, CEP112, TULP3, MNS1,
DONSON, ARMC7, CPEB1, NXT2, LMNB2, PTGDS, NRIP3, SLC2A1, ACD, EPC1, TPRN, GTF2E2, BSN, CADM4, ORC6, DNAJB4, MKS1, DUSP7, KCND3, NR4A3, INTS8, DDIT3, NRBP1, HCN4, NR2F1,
MORC3, GATM, SMARCE1, CXADR, YY1, RRAD, DDN, PHYHD1, LRRC4B, TCF19, ANKRD55, MDM2, NUDT18, FGF1, CERS2, ARHGAP11A, NDOR1, FAM110A, COPG2, FANCB, ABAT, SAFB, GTF2H1, NUDT16L1, HS3ST3B1,
MATN2, WDR97, CDKN2AIP, DCAF17, E2F7, FA2H, GARNL3, SELENBP1, NAB2, HDAC4, UBE2G2, SOX10, TYRO3, STX18, SFRP5, XPO4, KRT76, UBQLN2, JUND, MYL12A

Gene set: t55-gastrocnemius_female_8w
rat tissue sample identified by [tissue]_[sex]_[age in weeks] (Molecular Transducers of Physical Activity Consortium)
